Organism: Caenorhabditis elegans
Source: WormEnrichr library GO Molecular Function GeneRIF Predicted zscore
Set type: genes predicted for the term from their co-expression with genes already linked to it

Genes (200):
vha-7, zwl-1, ced-3, sdha-2, dcaf-1, mut-7, cpg-1, gla-3, Y53F4B.9, F56C9.6, duo-1, inpp-4B, cye-1, C27D9.1, kars-1, pold-1, prg-2, zim-3, tcc-1, wago-4, rad-54.L, Y65A5A.2, him-6, prg-1, rme-2,
sep-1, perm-1, C16A11.3, mrp-7, cey-2, memi-1, F45F2.10, dagl-2, cept-2, Y82E9BR.2, K09D9.12, gln-5, ect-2, kca-1, cgh-1, F20G4.2, Y54G11A.1, hpo-40, herd-1, Y56A3A.16, cyp-31A2, bath-40, Y48G1BL.5, C14B1.7, rrf-3,
K12D12.5, farl-11, ZK637.6, C17H12.2, gtbp-1, T24D1.3, rtel-1, wdr-5.3, smc-6, nmy-2, cdc-48.1, tbcd-1, efa-6, rmh-1, parp-1, npp-12, puf-10, hcp-1, Y57A10A.1, chc-1, egg-3, npp-14, elli-1, memi-3, chs-1,
gld-1, cul-3, F25G6.9, puf-5, wago-1, egg-2, C06A1.4, mip-2, T23H2.3, cpb-3, gld-4, hpo-27, glp-1, puf-11, F44E7.4, sart-3, lin-41, Y53C12A.11, nefr-1, rpn-1, plk-3, K05C4.4, par-4, T21B10.3, acs-13,
rskn-1, usp-4, R06C7.2, klp-19, K11H3.4, dgtr-1, Y41D4B.4, npp-9, ife-3, maph-1.2, T11G6.5, ima-2, R119.1, psme-4, ints-1, vbh-1, mip-1, rev-3, ntl-2.2, cbd-1, glh-2, slmp-1, rnp-8, hsp-1, pipp-4P,
wee-1.3, pid-5, puf-8, Y57A10A.31, csr-1, K11H3.8, F41H10.3, npp-7, egg-6, mre-11, nos-1, Y53C10A.1, R10H10.7, C01F1.6, cyld-1, dro-1, ptc-1, gfat-1, wrn-1, mars-1, pod-1, vps-54, ints-2, cdc-48.2, acly-2,
M116.5, imb-3, F54E12.2, gfat-2, rga-3, mrp-4, uba-2, ubxn-3, H05L14.2, F31F6.1, memi-2, xnd-1, puf-3, nos-3, msh-6, tat-3, Y102A5C.5, T07C4.3, vps-35, pygl-1, zyg-9, ppw-1, uba-1, ztf-20, Y59A8B.21,
gls-1, imph-1, dna-2, cpb-1, D1044.6, clk-2, sqv-5, mel-28, mex-1, dock-11, bath-19, T19B4.5, egl-45, C16A11.5, T05H10.1, ZK688.5, egg-1, M106.2, R07B7.2, C10G11.6, F26F2.7, mask-1, rpn-2, lotr-1, hrde-1

Set: single-stranded RNA binding (GO:0003727)
